Gene list: ichthyosis
Species: Homo sapiens
Database: Enrichr library OMIM Disease
Set type: genes associated with a disease
Resource: http://www.omim.org/downloads

Genes (16):
- KRT1 (keratin 1)
- ST14 (ST14 transmembrane serine protease matriptase)
- FLG (filaggrin)
- TGM1 (transglutaminase 1)
- SNAP29 (synaptosome associated protein 29)
- LORICRIN (loricrin cornified envelope precursor protein)
- CYP4F22 (cytochrome P450 family 4 subfamily F member 22)
- ABCA12 (ATP binding cassette subfamily A member 12)
- CLDN1 (claudin 1)
- CSTA (cystatin A)
- NIPAL4 (NIPA like domain containing 4)
- KRT2 (keratin 2)
- KRT10 (keratin 10)
- GJB2 (gap junction protein beta 2)
- ALOXE3 (arachidonate epidermal lipoxygenase 3)
- STS (steroid sulfatase)
